Statin Pathway Mus musculus WP1
Mus musculus, Enrichr library WikiPathways 2016

Set type: genes taking part in a curated pathway
Resource: http://www.wikipathways.org/index.php/Download_Pathways

Genes (17):
Abca1, Pltp, Lcat, Scarb1, Lipc, Apoa4, Mttp, Hmgcr, Apoa1, Soat1, Dgat1, Lpl, Lrp1, Ldlr, Apoe, Cyp7a1, Apoc2
